Organism: Homo sapiens
Source: CellMarker 2.0
Tissue: Skin
Condition: Melanoma

Marker genes (1):
- COL1A1 (collagen type I alpha 1 chain): experiment (PMID 34001664)

Cell type: Dermal cell, Skin, Melanoma
Papers: Detection of differentially abundant cell subpopulations in scRNA-seq data. Proceedings of the National Academy of Sciences of the United States of America 2021 (PMID 34001664)
